Organism: Mus musculus (genes given as human orthologs)
Source: Harmonizome dataset Allen Brain Atlas Adult Mouse Brain Tissue Gene Expression Profiles
Set type: tissue
Association: gene-tissue associations by differential expression of gene across tissues
Measurement: gene expression by in situ hybridization

High expression (1642):
SLC7A7, AVPR1A, YTHDC2, EXOC3L4, DLC1, ANTXRL, STAT4, LOC101928761, BOC, SESTD1, CCDC169-SOHLH2, MTCL1, DIDO1, THRAP3, NAV2, CD207, TRIM10, RADIL, PPT2, CATSPER1, MIA3, SRI, TMEM80, CEP120, PRADC1,
PNMA3, TSSK1B, MRTFB, PPP6R1, ZFYVE26, PCGF2, COXFA4L2, IFNK, UGGT2, CBLL1, MYEF2, ZNF799, C1orf21, GNA13, THAP12, TBX3, ZNF445, ARL6IP6, PTPRZ1, PPFIA1, ZNF296, CHERP, ITPRIPL2, RIMS2, POLR2J,
CRHR1, CNTN6, EHD2, CENPE, CLEC14A, LRRFIP1, IMPDH1, LRCOL1, MLLT6, PIGS, PDE6H, C7, ZBTB25, KCNT1, ZNF560, PREX2, ST3GAL2, NT5C1A, CLCA4, ACOT2, RCOR2, ZNF775, OR1L8, PCDHGA6, TRIM29,
PRSS57, XRCC1, KRT76, POGK, ARHGEF37, OR3A3, OR9A2, P2RX4, LGI4, GSKIP, PI16, FOSL1, KRABD3, DAP, CDK1, TAOK2, PCDHGA4, SMC3, JUP, TBC1D25, HIF3A, CADM3, MYBPC1, ZRANB1, SNAPC3,
TAS2R42, TOB2, KMT2A, APH1B, RPRD1B, ZPBP, HIPK2, CNPPD1, PDE9A, PXK, WDR38, PRPF38B, CUL3, SEPTIN2, ZNF804B, OR4D5, UBE2Z, OR5I1, SLC35D1, ZNF800, ZNF608, VGLL2, PAQR6, SH2D4B, RMDN3,
SLC35C1, SMG1, SLC22A25, GOLGA7B, AMT, DCUN1D5, BRD10, B4GALT4, MRPS25, YIF1B, C9orf50, SEMA4C, NR2C2AP, CREB3L2, HBEGF, PIGG, G6PD, ATXN7, FAM78B, B3GNT5, RPTOR, DUS3L, SFXN5, PHC2, BUD13,
GLI1, SLC22A4, RO60, PATJ, CCL3L3, LRRC63, DCK, INPP5E, DNM3, PIGK, HDAC10, POLR1B, H4C16, PTPN9, AFF1, PHF3, PKP3, LRIG1, INTS6, DPF3, SELENON, LUZP2, CALB2, ACBD5, GALNT13,
TRIP6, PIKFYVE, EN2, TOLLIP, UAP1L1, MAZ, RMND5A, VPS37D, PRICKLE3, AGTRAP, IL7, PCDHGA1, DIPK1C, CELF4, ZNF23, C16orf95, JRKL, BPIFC, CBFA2T3, KATNB1, PLA2G2E, MRGPRG, NYAP2, ZNF780B, CEP76,
TCHHL1, DMXL1, GRIK2, DIPK2A, SPRR3, ODF2, CNDP2, SRD5A3, PIRT, DAO, INTS11, FAAP100, TUBGCP4, CKAP2L, HK2, SLC20A2, ATP13A3, C9orf85, FOXF2, PAXBP1, PDCL, PROK2, SHANK3, PKD2L2, KHSRP,
GDF10, FNIP2, CYP4A11, DGKD, MPEG1, IER3, WNT3, LCAT, VPS13B, OPA3, SLC25A40, PPDPF, SCN2B, MMP10, CEP126, ARAP1, CASR, PCDHGA8, ALPK2, DPEP2, NTM, PRR9, SLC1A6, ZNF865, ABLIM1,
KCNN3, CCNK, RDH11, CDH22, TIMP4, DGKZ, TSPAN11, PCP2, RLIG1, TMEM47, DRG2, RNH1, CDKN1B, MSH5, EEF1AKMT1, TMEM89, NAT9, MED1, MTCH2, GPR142, SMIM1, NAT8B, HOPX, LOC100507656, SLC41A3,
GPR37L1, EXOSC1, RELN, SOX15, PTCHD4, FOXP4, ARHGAP20, SMIM23, CASQ2, GMNC, PHF7, NPBWR1, GSAP, CALHM2, EGLN3, GLDC, GPR180, AP1AR, ADPRHL1, AWAT1, HYLS1, INPP4A, PEX13, INCENP, SPSB1,
SLC7A10, CSNK1G3, COL18A1, COMMD2, SLC6A1, ATP2A3, TOMM40, METRN, LRRC59, ERC1, ERG, STRN3, NLRP2, PAK4, HERPUD2, FAM107B, HSD11B1, GRID2, CYP20A1, PTGER1, GOPC, UBE2L3, TNC, TFCP2L1, PMM2,
CHN2, CXCL14, FAAP20, PLP2, PCSK6, MYPOP, SUN1, CFL1, BTBD3, WNT4, TEX2, TLX3, LMNB2, HOXC8, ST8SIA5, KCTD19, LXN, PLXDC1, FAM167A, LFNG, SEPTIN1, IPO5, MYORG, KCTD18, PORCN,
SRL, TOMM40L, ZNF235, GPR63, CCDC90B, HDAC8, FGD3, STK17B, ORAI3, EBF1, WNT7A, ARHGAP26, SON, PALM, SPTB, PTPRR, PDHX, HCN4, CERK, YBX2, TEX261, ZNF142, CDH18, FSHR, SERPINB7,
PCDHAC2, OR7C2, KPNA6, ABCG1, SLC25A18, PSPC1, TM6SF1, CCNT2, SYNDIG1, WWTR1, C18orf32, COG6, KIT, DUSP10, ACER1, MKRN3, TMEM109, SCRN1, MCC, MTSS1, ZNF687, ARHGAP31, ZDHHC14, MIEF1, ZNF526,
CACTIN, LGR4, POLR3K, CRKL, DEGS1, FAM107A, NOBOX, CD248, CORO2B, DNALI1, VWCE, ITGB1BP1, SNRNP200, RICTOR, RBL2, PIK3CA, PUM2, FOXK2, KRT84, HEPACAM, FAM91A1, ARHGAP5, SMOX, ETV1, KCTD2,
DNASE1, ACSBG1, NOG, GNAO1, ALS2, CNR1, SEL1L3, MSI1, SMAD2, PIWIL4, CNKSR3, PAX2, PKP4, CARD6, PPP2R2C, PEPD, MPZL1, TJP2, EDNRB, ANGPTL6, PCBP4, ZEB1, CYTH3, H2AC15, KCNIP4,
NPAS3, TXLNB, AIFM3, THSD7A, CDC42EP4, MFSD11, TUBE1, SPECC1, CEP72, MATCAP1, TMEM204, NEUROD2, FAM228B, QRSL1, RAF1, NREP, TRPC3, SIX2, RIMS3, DIPK1B, EFHB, BCL6, CLEC16A, BIRC2, UBN2,
PTAR1, FOXO4, RAB5B, THEM4, SEC31B, TFF1, GDPD1, A2M, WDR20, OPRD1, LIN28A, RIMS1, VPS26B, PRKG1, TMEM45A, ZNF846, RNF19B, CDH1, ZNF329, BTG1, PHACTR4, B3GALNT2, STK36, HOMER3, SNRK,
EMC7, SLC66A2, KHNYN, LIPN, BZW2, CD79A, SVIL, COX17, SRRM4, ANKRD60, RUSF1, PLEKHD1, CA5B, RFX4, RAD17, SPRY3, ZNF579, RXYLT1, STAC, ULK1, DLL4, KCNA6, CYB5R2, ACKR1, RPS6KB2,
SLC7A8, SERINC2, TSTD1, SLC9A3, CAMKK2, HES3, CCL13, KMT5A, PSEN2, TOB1, SCFD1, CKAP4, GNG13, GSPT1, GPSM3, INPP5A, KLHL31, CBLN3, BCAR1, SLC4A4, UBTF, PTPRM, ZNF3, ARAP2, LAPTM4B,
CAPN15, TINF2, ZCCHC24, KCNC1, ELF3, PDE5A, H2AZ2, TBPL2, CCDC28B, MRGPRX4, PGK2, RELA, SNX17, DUSP7, DIRAS2, JMJD1C, ARRB1, BCLAF3, POM121L2, ADAD2, PCDHGA9, GORASP2, IL16, ECE1, HEY2,
PRAG1, PAPPA2, OARD1, EXPH5, AQP4, TMEM243, ZNF219, PCDHGC3, ZNF787, XPO5, ZBTB46, SMPX, KCNK4, DNAJC5B, PDP2, DKK4, HNRNPLL, NEUROD1, ITCH, THOC2, NEK6, NR1I2, TMEM44, TM2D2, AHDC1,
INTU, MAVS, MAPKBP1, PPARGC1B, SELENOS, GRIN1, LHX1, LIN7A, TPST2, NTN1, CHD7, MMP24, SMARCC2, RAB34, WDR17, KRT27, TMEM64, TMEM201, NEK8, WFIKKN1, IK, SFXN4, CHGB, MYOD1, TFAP2B,
HUNK, ATF7IP, DUSP5, KIF13A, SLC12A3, PGAP3, HIBCH, FREM1, ITGA3, DFFB, WIZ, PSD2, WFDC5, GRM4, HOXC9, HPCAL1, ECM2, PIEZO1, PCDHB8, TMEM225, DTWD2, MTUS1, PHF2, HYKK, NCAPD3,
LALBA, OR1S1, KLRD1, PAX6, TCF20, C14orf119, PLEKHO1, KRT81, NINJ2, GRB2, SOCS3, PIM1, HECTD4, HSH2D, ERRFI1, PHF5A, PPP1R17, ZIK1, MAN2A2, RUSC1, LHPP, NTN3, CACFD1, DDX3Y, SUN3,
THEMIS, DPP6, SEC61A1, KCTD21, H1-0, PLPP6, TLE3, CBLN1, FURIN, USP6NL, RGMA, WHRN, DCDC1, CDH15, PROP1, AKT2, SWSAP1, BMS1, C20orf141, CDKN1A, AUTS2, GAREM2, MAX, TST, KNDC1,
SAT1, CEP57, HOXD1, APPL2, CREG1, SYTL3, GP2, ZNF319, POLE4, ATG3, C16orf90, RPRD2, ATAD5, TTLL4, SCYL2, HTRA1, MLPH, PITPNM1, GPR156, PLXNB2, CDC42BPA, HCN1, TREH, PIK3CB, FRRS1L,
UNC5C, PLCB3, CCL11, CALU, VGLL3, ZIC1, PALS2, RGS8, DARS1, C10orf71, PPM1D, SYNE1, RUNDC3B, PCDHGB3, HNRNPL, PCDHGB1, SMAD1, RAD54L2, TSPAN15, FBXL3, IDE, SPAG7, BTBD1, NECTIN1, FGF7,
PWWP2A, RNF112, BAG4, MGAT2, PHACTR3, DCAF6, EXOC6B, CCNI, OPN3, MIDN, GTPBP10, ARMC2, GAL3ST3, SNX19, CNOT4, SMARCD2, HOXB13, MTMR4, MMP25, METTL5, ADAM11, SFR1, MYSM1, SPZ1, RPS6KA1,
SNED1, BLOC1S5, ZNF346, CEP85, LURAP1, TTLL5, CDK16, SPATA31G1, MPP3, LINGO3, TMBIM1, DDX21, FAAP24, FAM117A, VIM, KITLG, PAN2, LHX5, TSPAN31, HIPK3, TBC1D4, GRIA4, IFNGR2, PPP6R2, ZIC2,
GNAQ, NKAIN4, GPRC5C, AMPD1, PADI2, ATXN7L1, FZD1, WSCD2, ARFGAP1, SCGB3A1, HTR7, RASA4, PYCR2, SCYL3, ZNF567, COL5A3, COL27A1, STRIP2, CHRDL1, ME1, EML5, MARCHF4, HTR1B, PLPBP, MGAT5,
ANKDD1B, SHISA6, TAF1C, SLC44A5, OIT3, POLR3G, GIT2, UBXN7, MAPKAPK2, TRIL, PRIMPOL, KCND3, EXTL2, PTPRB, HEATR3, LRCH1, BRPF1, MRPL9, PIP5K1B, ASPH, ITFG2, RAB43, SYNE2, PLA2G7, CHM,
SLC1A3, TREML1, FGFR4, SKI, TXNDC15, SLC9A5, WNT6, TMEM185A, PHACTR2, TMTC3, DGKE, GNPDA2, FMOD, PSIP1, DNMT3L, CABP4, PRDM16, BARX2, DGCR2, SOBP, CNPY1, RGL3, CYP26B1, SPHKAP, CABP2,
SEMA7A, MESP2, CTBP2, MYO10, PPM1B, PTPN13, LMX1A, LARP6, FCHSD1, PCDHGA10, KCNJ8, SPNS3, PCDHB1, PSPN, TLCD3B, KCNIP1, AQR, RILP, HOXC13, CLCN7, TSPAN14, TMEM61, RNF182, TYSND1, NUP210L,
PREX1, IFT140, PIGT, PON3, PPP1R16B, PSORS1C2, GRB7, PCDHGA3, GPD1, C20orf173, ITK, FAM181B, ZNF48, RAB3D, PGC, MBD4, KCNA10, TSACC, ADCY1, DVL3, VPS36, SYBU, GALNT7, UTS2B, HTRA3,
UBASH3B, VSX2, MICB, UBALD1, FSAF1, ZBTB44, PFAS, AMELY, NHSL1, FGFR2, GABRA6, TESPA1, HSPA14, SCUBE2, TNIP3, SNX13, CLCN1, IGLON5, AGFG2, EXOC3L2, MPIG6B, ADAMTS13, PPP1R14B, DPY19L3, CELSR1,
RRAD, CEP295NL, LRRC58, VPS33A, SLC71A1, TUT4, HMGCL, CXCR1, PAGR1, GOLIM4, PHKG1, ZP1, SPRY4, INSYN1, ATN1, MYBPC3, QRICH1, PCNX4, ASTN2, OXGR1, DACH1, HTR5A, ZHX3, MRPS15, TIGD5,
MAB21L4, RRP1B, MS4A1, LRP8, KCNK18, ETNPPL, MITF, PGBDF, TPRKB, YPEL2, MPV17L2, POU2F1, ACMSD, GLDN, CHMP6, TRIOBP, PCDHGA7, KRT71, SH3RF2, ABCD3, GRIN2C, MFSD12, KCTD17, MGAT4B, CA7,
IFIT2, UBE2G2, KAT6A, TMT1A, TSPAN9, PITPNM3, NCOR1, ADAMTS10, DEF8, STAP2, C1orf198, HERC3, TCFL5, ZNF384, RFX1, USP28, LIMS2, ANO6, TOP3A, MEGF10, TMEM132A, DMRTC2, MED18, MICALL1, PBX1,
RASAL3, TSPAN2, KYAT1, LATS1, SAP130, PYCR1, GJA1, ADGRF4, TRIM8, AMER3, RIPPLY2, CYP27A1, IGFBP5, DPH1, SNX31, HPSE2, ACBD7, TMX3, WDFY4, CCDC89, LIF, BATF2, SCHIP1, CCDC73, MICAL3,
RAPGEFL1, C1QTNF12, TCP11X2, AIG1, PARP6, RHOD, SLC35E4, GAPT, ZNF503, ZIC5, LDAH, PCDHA2, MRPL49, QTGAL, CIRSR, VAMP3, SPESP1, PCDHGB2, TMEM94, PPARD, NPR1, PCDHGA5, IL40, MAP10, DIMT1,
ZFAT, RPS6KA5, LYPD5, PXN, PPP2R5B, TATDN3, IKZF2, ELAVL3, UQCR10, CCNO, CLK2, GPATCH2, RORA, CLDND1, EDNRA, COL5A1, PATL1, ZBTB22, ORAI2, GABRR2, KLHL9, UPF1, RAD9A, KCNJ9, RAD51C,
SEMA6C, MDK, ZBTB33, SLC24A4, UNK, FBXL5, CCDC137, RNF43, COL4A5, SCNN1B, NFE2L3, KAT8, NCOA1, NFIC, CHD8, TLNRD1, PPP4R4, TUBB3, CSDC2, CABLES1, ADAMTSL1, ARHGEF17, NUMB, CHML, PCCB,
DOCK9, SYT12, CTDSP1, MEX3D, PTPN18, ODR4, HEG1, CA4, PAK2, PLA2G2F, CCND1, POP4, BEAN1, C6orf163, MMP28, LOC101929469, NTN4, TMEM74, CACNB4, SEMA6D, MAD2L1, CENPP, MORN2, WASF1, ARHGEF26,
GKN2, ZBTB34, AATF, MIP, RNASE1, NRG2, TMEM145, DTYMK, SCGB1A1, UBE2G1, CRAMP1, HELT, GATA4, LOC100132146, ZNF521, FAF2, AOC3, SDHD, PRKAR2A, AMBRA1, TCF12, KCNK13, UBL7, UBA7, PLEKHN1,
NWD1, TRIM6, PTOV1, ZBTB7B, B3GNT2, HOXC5, OTOG, PCGF3, OAS3, SIAH1, MED8, FZD7, CAMK2B, MAGEA10, MEIS3, PRSS22, RPL7L1, BRF1, ID2, SELENBP1, C19orf18, ZNF583, NUP153, PDE1C, GRM1,
TIPE2, PSMB2, VPS9D1, FASTKD3, TPCN1, ZNF32, AKT1S1, NBEAL2, CSTB, GM2A, ELOVL2, ZNF516, ZSCAN5B, HYAL2, OR4B1, SERPINB9, MIER3, FRMPD4, RSBN1L, KCTD12, ZNF266, DBNDD2, PTCHD1, AARD, FBXO24,
CHMP2B, VASN, CDK5RAP2, LRRC52, PLXDC2, CCDC88A, CLN6, ARHGAP33, ZMAT3, GID4, ZNF689, GIPC2, DNAJC3, RSPO1, HDDC3, DCAF15, PTX4, UGGT1, SEC14L2, PCNP, LRRC14B, OSGIN2, PLA2G2D, RTP2, FAR2,
FER, SPINK8, ATP1B2, MLEC, ZFP36L2, PC, CNIH2, STEAP2, KCNK10, ZNF688, NXT2, LCORL, STAG1, CDCP1, ZMIZ1, TTC38, SLC25A29, GFM2, CLMN, FMN2, SLC38A5, SLC67A2, IMPA1, RUNX1T1, C1orf210,
ENGASE, IL4R, EQTN, RBFA, IFTAP, STIL, TLE2, PARP1, LRRC32, DTX1, ACAD11, MOB4, RRP15, SPEM1, LHFPL1, WNK2, GPR137C, RBFOX2, PTPRA, GTF2H2, ELOVL4, ITGA1, RTEL1, SGO1, RAB8A,
PTPN22, HEYL, PHF8, TMEM230, MRPL11, TESK1, BCAR3, MROH9, IBSP, FNBP1, MEN1, SMARCD1, CLDN12, ZNF717, PLEKHO2, CD200R1L, CCDC38, MSL2, MFAP3L, TRIM3, SNAI2, ATF5, PCSK4, LAMTOR3, CIB1,
CD300LG, CTHRC1, PDX1, LRRC20, SGMS1, RHOT1, NR4A3, MEAF6, EPS8L3, TMPRSS15, KDM6A, LATS2, MROH6, METTL4, PFKM, VAPA, TMEM69, URM1, CALHM6, PIGC, CDK17, ICMT, MREG, ABRAXAS1, FTH1,
CRY1, ERN1, SURF4, TBX10, NFYA, WNT7B, SLC6A6, STX1B, BNIP5, RPS17, OXTR, DDIT3, NEURL1, CNNM1, INTS12, GPC6, GOLPH3, SMIM7, BARX1, NLRP10, CRTAM, LMO2, GLCE, TMEM41A, DTD2,
EFCC1, GGACT, ANK3, RNASE11, HHEX, COTL1, OAZ3, AP1G2, MYCT1, DNAI2, ANXA6, SUOX, PLTP, MIER1, GLIPR1L2, TMEM266, GRPEL2, TBX22, FOXO3, TCF19, PCDHGA2, SUDS3, TAF9B, C8A, RBAK,
CHD2, TMF1, NFIA, DCAF4, RHOBTB3, SLC34A1, BSX, GRAMD2B, SPAG5, SLC49A4, GRID2IP, SHISA2, VMAC, NIT1, ANKK1, COL4A6, KY, CHFR, ZBTB42, ACTL6A, ACOT4, SPOP, ARL4C, TBX4, INPP5J,
PRMT2IP, PPP1R10, CDC42BPG, ERICH6, PHGDH, TNFRSF13B, PELP1, DVL2, CKMT2, OR10C1, GPR15, MYH14, TMEM179B, RPS6KA3, MEGF9, GNGT1, ZBTB12, ZFAND5, PPTC7, GABPB2, UPK2, SLC12A8, STAB2, FABP2, LRRC30,
FOXS1, ACBD4, EIF5, ST8SIA2, LY86, PTPN2, TMEM170A, EXD1, C12orf42, PLEKHG2, ZFP36L1, OTOF, PYROXD2, HHATL, OGFRL1, POLE2, GJC3, LYPD4, TRMT9B, USP7, KCNG4, ID4, BTD, AGBL5, ARID5B,
CDC42EP1, PTPN4, ZFTRAF1, SRPRB, PES1, MEPE, CXorf66, ELMOD3, ANGPT4, RDH14, ZNF710, SLFNL1, PTGIR, NGRN, CAD, NUFIP2, NR1D1, SPX, SPIRE1, PACSIN3, YES1, PLEKHM3, NKAIN3, DSG3, SIN3A,
NUP107, PARP4, SLC30A2, PHEX, CENPN, C2orf81, DYNLT1, ANKRD12, ROCK1, KANK2, LAMA1, CACNG5, TNFRSF1A, BMPR1A, ARHGDIB, MAPK13, ACBD3, SEC24C, DNER, RGS5, PVALB, EML1, EIF2AK2, GMPPA, ZSCAN10,
DACT1, ETFB, TMA7, KLHL40, DNAH2, CRAT, IL21R, SRGAP2, NHERF1, EFNA4, NEXN, SIK2, TFIP11, IREB2, UGCG, NT5M, PTAFR, FAM185A, RABEP1, SEL1L, TCOF1, GEMIN7, SYVN1, C5AR2, TMEM132D,
GSR, C16orf86, ZFPM2, SEC16A, C8orf82, SOX9, CDT1, ZFAND4, RINT1, CD70, CARNMT1, HS3ST1, FRS2, HIF1AN, HOXB9, SMPDL3A, MTSS2, SETD7, CKM, KRT31, NAAA, LAT, TMEM253, NUMA1, PRKX,
ZBTB39, ZNF385B, UVSSA, FYB1, ABHD3, CPEB1, RYR1, DLX4, AAAS, FAM162B, TRIM25, HIGD1A, GDF11, RAB5IF, TESC, SAXO5, TBKBP1, DNAJB14, TIAM1, FBXO33, MPP7, NWD2, ALKBH4, C1orf56, KICS2,
IRGM, FANCC, B3GALT4, TOMM22, INSM2, FUT2, OR5J2, GPBAR1, KCTD5, GPRC6A, PAPLN, IMPG2, BOLA1, OR4K1, TNS3, CFLAR, POF1B, KCNE3, MEGF11, CHEK2, LIPG, ARK2N, CCDC116, SHC4, WASF3,
VLDLR, CPLANE2, NDST3, CLN8, CACNG7, RAB11FIP4, TMEM108, MXRA8, IGHMBP2, NPB, CFAP97, DBI, A1BG, FCGR1A, MAP2K3, LGALS9B, CD300A

Gene set: Folium-tuber vermis (VII), molecular layer
